Disease: complex cortical dysplasia with other brain malformations 3
Species: Homo sapiens
Database: GenCC gene-disease validity submissions
Identifier: MONDO:0014170

Genes (1):
- KIF2A (kinesin family member 2A): moderate (autosomal dominant, Ambry Genetics); strong (autosomal dominant, Labcorp Genetics (formerly Invitae)) PMID:23603762 PMID:27747449; strong (autosomal dominant, PanelApp Australia) PMID:23603762 PMID:27747449; strong (autosomal dominant, G2P) PMID:23603762
